trichlormethiazide
Homo sapiens, DrugCentral

Targets (11):
- CA14 (carbonic anhydrase 14): pKi 5.46; enzyme
- CA2 (carbonic anhydrase 2): pKi 7.04; enzyme
- CA6 (carbonic anhydrase 6): pKi 5.61; enzyme
- CA9 (carbonic anhydrase 9): pKi 7.06; enzyme
- CA5A (carbonic anhydrase 5A): pKi 6.12; enzyme
- CA7 (carbonic anhydrase 7): pKi 8.1; enzyme
- CA4 (carbonic anhydrase 4): pKi 6.35; enzyme
- CA5B (carbonic anhydrase 5B): pKi 6.87; enzyme
- SLC12A3 (solute carrier family 12 member 3): inhibitor; mechanism of action; pA2 7; transporter
- CA12 (carbonic anhydrase 12): pKi 6.51; enzyme
- CA1 (carbonic anhydrase 1): pKi 6.46; enzyme
